Gene list: MAP2K7
Species: Homo sapiens
Database: Enrichr library BioPlex 2017
Set type: proteins that physically interact with the named protein or belong to its complex
Resource: http://bioplex.hms.harvard.edu/

Genes (13):
- ADAM32 (ADAM metallopeptidase domain 32)
- ANTXR1 (ANTXR cell adhesion molecule 1)
- BSG (basigin (Ok blood group))
- C4BPB (complement component 4 binding protein beta)
- DLK1 (delta like non-canonical Notch ligand 1)
- IL13RA2 (interleukin 13 receptor subunit alpha 2)
- LAMP3 (lysosome associated membrane protein 3)
- LRP1 (LDL receptor related protein 1)
- PCDHGA5 (protocadherin gamma subfamily A, 5)
- PROZ (protein Z, vitamin K dependent plasma glycoprotein)
- SPACA1 (sperm acrosome associated 1)
- TPCN2 (two pore segment channel 2)
- VSIG4 (V-set and immunoglobulin domain containing 4)
